# viral life cycle

Organism: Mus musculus
Source: Gene Ontology annotations
Aspect: biological process
Evidence codes: IDA direct assay; IEA electronic annotation

A set of processes which all viruses follow to ensure survival; includes attachment and entry of the virus particle, decoding of genome information, translation of viral mRNA by host ribosomes, genome replication, and assembly and release of viral particles containing the genome.

Genes annotated directly (2):
- Furin (furin, paired basic amino acid cleaving enzyme): involved in, IEA
- Pcsk5 (proprotein convertase subtilisin/kexin type 5): involved in, IDA PMID:8940009

Further genes annotated to more specific terms (144):
AU040320, Agtr1b, Vcp, Kpna6, Cd209d, Hsp90ab1, Axl, Jpt2, Nectin3, Zdhhc9, Tyro3, Chmp7, Vldlr, Rab1a, Cd55b, Pdcd6ip, Mvb12a, Arl8b, Avpr1b, Cd55, Spint1, Nedd4, Cldn1, Tmprss11e, Phb1,
Uvrag, Avp, Zdhhc20, Timd2, Icam1, Atg16l2, Kpna2, Usp6nl, Nrp1, Vps37c, Chmp2b, Insr, Tmprss11a, Cd300ld, Plscr1, Vamp8, Slc38a8, Slamf1, Slc7a1, Gas6, Cr2, Chmp4c, Cav2, Clec5a, Chmp1a,
Nectin4, Pcx, Siva1, Itgb3, Trim31, Dag1, Myh10, Cts8, Rab43, Gbp5, Ctsj, Naip5, Cts3, Tbc1d20, Clec4g, Trim62, Chmp5, Atg7, Rab1b, Pcbp1, Apoe, Vapb, Smpd1, Vps37b, Cd4,
Chmp3, Myh9, Ctsb, Cd300lf, Bicd1, Grk2, Atg16l1, Nectin2, Itgav, Tmprss11d, Plscr2, Agtr1a, BC051665, Xpr1, Npc1, Pvr, Havcr1, Lrrc15, Zfp639, Ift80, Ctsm, Rab7, Tsg101, Plscr1l1, Cldn9,
Atg5, Lrp1, Spcs1, Mvb12b, Trim25, Lrsam1, Gpr15, Pikfyve, Cav1, Cd81, Siglec1, Timd6, Eps15, Chmp6, Slc20a2, Vps18, Vps4b, Vps4a, Cd209e, Hyal2, Smarcb1, Chmp1b, Cd209c, Cldn6, Vps16,
Tmprss2, Pcbp2, Lrp4, Bsg, Rnasek, Ddx6, Chmp2a, Cd209b, Ddb1, Slc3a2, Tpcn2, Ilf3, Timd5, Tpcn1, Cd209a, Nectin1, Ace2, Vapa, Dpp4

Identifier: GO:0019058
Parent terms: is a viral process
Child terms with annotated genes: virion attachment to host cell (9); virion assembly (29); virus maturation (2); viral release from host cell (23); viral genome replication (13); symbiont entry into host cell (90); intracellular transport of virus (2)
